Gene list: hsa-miR-4526
Species: Homo sapiens
Database: Harmonizome dataset TargetScan Predicted Nonconserved microRNA Targets
Link: http://www.targetscan.org/cgi-bin/targetscan/vert_70/targetscan.cgi?mirg=hsa-miR-4526
Set type: microRNA
Association: target gene-microRNA associations predicted using nonconserved miRNA seed sequences
Measurement: association by computational motif search

Genes (484):
SPAG8, PDE6H, MMADHC, GJB5, PSME3IP1, ZNF772, PPP2R2D, NAP1L3, DCC, MRPS9, BET1, ZC2HC1A, KLRC4-KLRK1, CHGB, MT1H, ATF3, SLC5A5, SOCS5, INTU, SEC24B, BEX5, KLRK1, ARHGAP28, PAICS, SLTM,
DGKI, GOLGA7, VCF2, TTC3, C12orf60, ATXN1L, COLEC12, ZNF254, CMPK1, NUDT12, RCBTB2, MAD2L2, MAP3K7CL, GET4, UNC13C, GOLT1B, PTRH2, THUMPD2, FZD7, PTPRM, CMTM4, PRKAB2, ZNF583, CDC42SE2, AKTIP,
ALS2, ZNF397, CYTH2, CPB2, ATP5MC3, MICU2, TSHZ1, MDM4, MPI, VGLL2, ARHGEF10, HDIP1, CRTAM, MIS18A, ZNF317, RBMX, TNFRSF11B, WFDC12, AP5S1, ROBO1, ATCAY, WDR64, HTR5A, ITIH5, HGF,
ACVR2A, PROM2, SPTSSB, MPZL3, ANK1, DNAJC10, POGLUT3, SP100, RNF185, RCSD1, SLC35A3, IRF5, MIER1, IL36B, HMGCS1, HEBP2, LHFPL2, DNAJC3, FPR3, DIPK1B, TP53INP1, RET, FNBP1L, TTC33, C19orf84,
GEMIN5, DTNBP1, PIP4K2C, EP400, PBX2, ERMP1, FAM120C, SUSD6, MRFAP1L1, GABRP, MSL2, TMCC3, B9D2, UBQLN4, FAM50B, PROZ, NLRP14, CLEC4F, ST8SIA3, SLFN11, SLFN13, CCDC116, C6orf62, STX12, BCO1,
GRAP, UPK2, SUGT1, SORBS2, CSF2RB, ZNF80, ZNF333, ZNF507, TDP2, CERCAM, GCN1, TCF20, MED15, PCMTD1, ALCAM, EXOC5, PTPMT1, RSPH1, ASXL2, SLC35F2, ZNF354A, RAB20, FAM228A, FCHSD1, CDK1,
FNIP2, KIR3DL1, DNAL1, SOX5, CAPN14, MRPS11, GLUD1, ACSF2, JOSD1, PHETA2, LRRC32, GLG1, TCHP, RIC8A, MAZ, MRGPRX3, CYTH3, LRAT, FAM241A, MED9, PCOLCE2, NT5E, KIR2DS5, PTPN11, MRTFB,
SMAP2, CTDSPL2, PIEZO1, KIR2DL1, GRN, KIR2DL2, ADSS2, KIR2DL3, GNA12, ATF1, B3GALT5, LINC02872, KIR2DL5B, DENND3, STK24, NAA50, TMX1, MGAT2, CHRM2, ANKRA2, TMEM59, KIR2DL5A, LCN10, ATXN7, TBC1D9,
SOX12, PKHD1, WDR88, RABEPK, RSPO4, GCK, REG4, OSBPL9, KRTAP7-1, MYOC, TEX2, TMOD2, MPDZ, TLK1, ZNF226, ICMT, MAPK1IP1L, ZNF136, MIEF1, SLC35F3, ADAM2, ENDOD1, CELSR1, PTPN3, SLC29A1,
CCDC174, TWF1, MAN1A1, SNED1, JAG2, IL6R, NOS1, SH2B3, PABPC5, PTPN21, GLRA2, CENPA, COA5, PER3, SCAP, MAGEB6, DDX3Y, DRC4, ZNF223, PFKFB4, DENND2D, PPP4R4, MAP3K3, LYST, ST7,
C8orf44, TSTD3P, NECTIN2, VSIR, SRPK1, GPM6B, GPAM, AK2, RBBP5, CLTC, AK3, MR1, MARCHF7, CCSER1, EIF5A2, PIGA, MFHAS1, DUOX1, MBD3, ZNF280A, CEP83, SH3D19, LCP2, IST1, PABIR3,
BEX3, PRPH2, KBTBD4, LLPH, SEC24A, ATG7, NINL, OLAH, PIM3, BEX2, CLHC1, CNBP, LRP12, TP53INP2, SMARCA1, INSM2, ZNF705D, PGS1, H2AC4, MICALL1, CCP110, DOCK8, PXDNL, TMED7, FASN,
RS1, WFDC8, TLCD3A, MYO6, CYP11B1, DNAJC5, ZNF546, ELF2, SANBR, MSH2, PANX1, CACNB2, SNTB1, SNAP25, LYPD6, GEN1, DNAJA4, BMP8A, STAG3L1, TMEM154, LRIG1, HOXB7, GABRA5, ANKRD10, RPP30,
RLN1, USP12, TMEM236, LRIT3, RPL22, EOLA1, ZNF780A, SNRNP25, KCND2, SSR1, XKRY, HTR4, PSMA8, MMP25, RBM7, MAPK9, HEATR5B, FGFR2, ZNF490, NYAP2, CSRP3, SEC24C, MTDH, HMG20A, CCDC149,
TM2D2, RAD51, CLDN22, SERPINA5, GBP5, ARHGAP18, DACT2, XKRYP7, AIMP1, C3orf38, SIGLEC14, ASB1, PPP1R14D, NAA30, PPP3R2, RORA, GALNT2, TET2, STYK1, FYB2, CLOCK, MYOCD, GALNT6, TMEM41B, PCDH18,
CRP, MRPL18, CANT1, SIGLEC10, LTBP2, CLEC12B, SIL1, ZNF197, ECHS1, TRAFD1, HSPA6, MOCS3, CCDC82, PRRC1, AGR2, CALM2, STAT1, RASSF3, DEFB132, ASTN1, ARHGEF12, PAH, ODF2, EIF4EBP2, NSD2,
DOK7, MAFB, IER3IP1, SNAP23, CEP162, TCIM, TBC1D8B, KAT6B, ZNF304, KAT2A, ZW10, MED4, KCNA7, CPLX3, MGAT4A, CAP2, CDH23, OTULINL, CBR1, ERVFRD-1, NOS1AP, PTPRK, KRTAP4-11, DOCK10, REL,
PLEKHH1, LAMC1, TNFSF10, LDLRAP1, MTHFD2, KCNK2, E2F7, CRMP1, MORC4, PTP4A1, MAPK1, HK2, PPM1A, TATDN3, CLUH, POFUT1, IGF2BP1, OPN5, CHL1, PHF21B, FAM180B, ASAP2, SPATA12, ACER3, ACBD3,
PCYOX1, TCF21, TMEM186, ATP8A1, RBPMS2, DEK, MRPS27, PTGES3, KRTAP4-8, NEK7, ACLY, NPAP1, MISO1, CRISPLD1, PRCC, PYROXD1, STK3, ARPP21, ALG13, POLR1F, CD79A, MRPS35, MCPH1, SLC35A2, ZBTB5,
A1CF, FLJ44635, LATS2, RYR3, NUMB, NRK, TGFB2, GPR82, RNF2
